Organism: Homo sapiens
Source: Harmonizome dataset WikiPathways Pathways
Set type: pathway

Genes (146):
AKT2, IKBKB, CXCL8, TICAM2, TLR5, MLST8, OTUD5, IRAK2, CASP8, IFNA8, IFNA14, RNF31, IFNA17, CISH, SQSTM1, AKT1, TLR1, TICAM1, IFNA10, RBCK1, PIK3R1, MYD88, FBXW5, CD14, TRAF6,
TLR7, IL6, PIK3R2, TLR9, IFNA1, PELI1, MAP2K4, CYLD, MAPK10, IFNB1, TAB2, MAP3K8, MIR155, NFKB1, TOLLIP, IRAK1, MAPK14, PIK3CD, TRAFD1, TIRAP, IRAK4, CCL3, MAP2K1, CD180, TLR4,
PIK3CB, MAPK12, JUN, IL12A, MIR105-1, IKBKG, LOC100996792, FADD, IFNA13, MAP2K7, BTK, TMED7, IFNA4, USP7, TBK1, IL12B, PIK3CG, MAPK11, TNF, NFKB2, SPP1, PIK3R3, MAPK8, MIRLET7E, MIR146A,
SFTPD, IKBKE, SFTPA2, AKT3, CCL4, LBP, CCL5, TREM1, CXCL10, PIK3CA, SARM1, MAP2K6, TAB3, PELI3, PIK3R5, IRAK3, STAT1, IFNA7, MBL2, MIRLET7I, MAPK9, CD40, MAPK1, IFNAR2, ZMYND11,
NFKBIA, TMED7-TICAM2, MAPK13, NEU1, TNFAIP3, MAPK3, MAP3K7, TLR2, IRF5, IFNA5, TLR8, RIPK1, PELI2, TRAF3, IFNA16, RAC1, SMAD6, RNF216, LY96, TAB1, MAP2K3, IRF7, SIGIRR, PTPN6, IRF3,
CD86, IL1B, PLK1, IFNAR1, CTNNAL1, RNF41, TLR3, SOCS1, MAP2K2, TLR6, RELA, CXCL11, CXCL9, IFNA2, CD80, SYK, FOS, CUEDC2, IFNA6, CHUK, IFNA21

Gene set: Regulation of toll-like receptor signaling pathway(Homo sapiens)
Link: http://www.wikipathways.org/instance/WP1449_r81172
